Organism: Homo sapiens
Source: Enrichr library lncHUB lncRNA Co-Expression
Set type: genes whose expression correlates most with the named gene across public RNA-seq samples
Resource: https://amp.pharm.mssm.edu/lnchub/

Genes (100):
AGBL5 ARL2 ATP5MF ATP5MK ATP6V0C ATP6V1F BANF1 BBLN BCL7C BOLA3 C19orf53 C19orf81 CATSPERH CDKN2A CHCHD10 CHCHD5 COX5B COX8A CTU1 CTXN1 CUTA DGUOK DNAJC30 DOK5 ELOB
EMX2 FIBP FUZ GADD45GIP1 GET3 HCFC1R1 HIGD2A HIKESHI HOXC4 HOXC5 HOXD1 HOXD3 HOXD4 HOXD8 HOXD9 IER5L KCNK15 LAMTOR5 LIN37 LYPD1 METTL26 MIF MOSPD3 MPV17 MRPL33
MRPL34 MTX2 MXD3 MYL6B NAA38 NBDY NDUFA1 NDUFA3 NDUFA7 NDUFAF3 NDUFB4 NDUFB7 NDUFC1 NDUFS8 NOP16 NPR1 NRSN2 NXNL2 OST4 PAM16 PCGF1 PGLS POLR2I POLR2J PRELID1
PRR7 RHEB RNASEK RNASEK-C17orf49 RNF5 SOX12 SSBP4 TCEA2 TMEM160 TMEM223 TMEM60 TRAPPC1 TRIR UBL5 VDAC2 VEGFB VPS37D WDR83OS WT1 ZFPL1 ZNF467 ZNF503 ZNF579 ZNF580 ZNF771

Set: HOXD-AS2
